hypohidrosis
Rattus norvegicus, Rat Genome Database disease ontology annotations

A sweat gland disease that is characterized by reduced ability to sweat, has symptom hyperthermia and dry skin of affected areas, and has material basis in trauma to the sweat glands.

Identifier: DOID:11155
Synonyms: oligohidrosis
Parent terms: is a sweat gland disease
Child terms with annotated genes: Naegeli-Franceschetti-Jadassohn syndrome (1); anhidrosis (9); hypohidrotic ectodermal dysplasia (11)
Evidence codes: ISO sequence orthology

Genes annotated directly (38):
- Slc2a1 (solute carrier family 2 member 1): ISO from ClinVar PMID:25741868
- Arsl (arylsulfatase L): ISO from ClinVar PMID:17576681
- Gnas (GNAS complex locus): ISO from ClinVar PMID:25741868
- Zap70 (zeta chain of T cell receptor associated protein kinase 70): ISO from ClinVar PMID:25741868
- Scn4a (sodium voltage-gated channel alpha subunit 4): ISO from ClinVar PMID:1310898
- Aqp5 (aquaporin 5): ISO PMID:11773623
- Opa3 (outer mitochondrial membrane lipid metabolism regulator OPA3): ISO from ClinVar PMID:25741868
- Fbn1 (fibrillin 1): ISO from ClinVar PMID:15062093
- Acta2 (actin alpha 2, smooth muscle): ISO from ClinVar PMID:25741868
- Bicd2 (BICD cargo adaptor 2): ISO from ClinVar PMID:28492532
- Jmjd1c (jumonji domain containing 1C): ISO from ClinVar PMID:28492532
- Notch3 (notch receptor 3): ISO from ClinVar PMID:26467025
- Ptpn11 (protein tyrosine phosphatase, non-receptor type 11): ISO from ClinVar PMID:11992261
- Zfp469 (zinc finger protein 469): ISO from ClinVar PMID:28492532
- Vps13b (vacuolar protein sorting 13 homolog B): ISO from ClinVar PMID:25741868
- Gfer (growth factor, augmenter of liver regeneration): ISO from ClinVar PMID:25741868
- Mylk (myosin light chain kinase): ISO from ClinVar PMID:25741868
- Dsp (desmoplakin): ISO from ClinVar PMID:25741868
- Slc6a1 (solute carrier family 6 member 1): ISO from ClinVar PMID:28492532
- Plod3 (procollagen-lysine, 2-oxoglutarate 5-dioxygenase 3): ISO from ClinVar PMID:28492532
- Fbn2 (fibrillin 2): ISO from ClinVar PMID:24033266
- Shank3 (SH3 and multiple ankyrin repeat domains 3): ISO from ClinVar PMID:25188300
- Runx1 (RUNX family transcription factor 1): ISO from ClinVar PMID:23753029
- Cftr (CF transmembrane conductance regulator): ISO from ClinVar PMID:11186891
- Tgfbr2 (transforming growth factor, beta receptor 2): ISO from ClinVar PMID:25741868
- Myo18b (myosin XVIIIb): ISO from ClinVar PMID:25741868
- Polg (DNA polymerase gamma, catalytic subunit): ISO from ClinVar PMID:15477547
- Col3a1 (collagen type III alpha 1 chain): ISO from ClinVar PMID:25741868
- Chrnb2 (cholinergic receptor nicotinic beta 2 subunit): ISO from ClinVar PMID:26467025
- Pigo (phosphatidylinositol glycan anchor biosynthesis, class O): ISO from ClinVar PMID:28492532
- Col12a1 (collagen type XII alpha 1 chain): ISO from ClinVar PMID:25741868
- Eda (ectodysplasin-A): ISO from ClinVar PMID:25741868
- Yars2 (tyrosyl-tRNA synthetase 2): ISO from ClinVar PMID:25741868
- Hdac8 (histone deacetylase 8): ISO from ClinVar PMID:21320778
- Fkrp (fukutin related protein): ISO from ClinVar PMID:25741868
- Tspear (thrombospondin-type laminin G domain and EAR repeats): ISO from ClinVar PMID:24033266
- Scn9a (sodium voltage-gated channel alpha subunit 9): ISO from ClinVar PMID:19763161
- Tlk2 (tousled-like kinase 2): ISO from ClinVar PMID:28492532

Genes annotated directly: ISO from ClinVar (11):
- Ank2 (ankyrin 2)
- Aloxe3 (arachidonate epidermal lipoxygenase 3)
- Ash1l (ASH1 like histone lysine methyltransferase)
- Deaf1 (DEAF1 transcription factor)
- Hnrnpu (heterogeneous nuclear ribonucleoprotein U)
- Hspb1 (heat shock protein family B (small) member 1)
- Col5a1 (collagen type V alpha 1 chain)
- Srebf2 (sterol regulatory element binding transcription factor 2)
- Elovl4 (ELOVL fatty acid elongase 4)
- Tcf4 (transcription factor 4)
- Prkg1 (protein kinase cGMP-dependent 1)

Further genes annotated to more specific terms (18):
- Alpk1 (alpha-kinase 1)
- Cst6 (cystatin E/M)
- Edar (ectodysplasin-A receptor)
- Edaradd (EDAR associated via death domain)
- EdaraddswhKyo
- Fzd6 (frizzled class receptor 6)
- Ikbkg (inhibitor of nuclear factor kappa B kinase regulatory subunit gamma)
- Itpr2 (inositol 1,4,5-trisphosphate receptor, type 2)
- Kdf1 (keratinocyte differentiation factor 1)
- Krt14 (keratin 14)
- Lef1 (lymphoid enhancer binding factor 1)
- Lig3 (DNA ligase 3)
- Mvk (mevalonate kinase)
- Nfkbia (NFKB inhibitor alpha)
- Ntrk1 (neurotrophic receptor tyrosine kinase 1)
- Pstpip1 (proline-serine-threonine phosphatase-interacting protein 1)
- Tgm1 (transglutaminase 1)
- Traf6 (TNF receptor associated factor 6)
